Organism: Dictyostelium discoideum
Source: Gene Ontology annotations
Aspect: molecular function
Evidence codes: IBA biological aspect of ancestor; IEA electronic annotation; ISS sequence or structural similarity

Genes annotated directly (1):
- oatA (ornithine 5-aminotransferase): enables, IEA; ISS; IBA

GO term: L-ornithine transaminase activity
Catalysis of the reaction: a 2-oxocarboxylate + L-ornithine = L-glutamate 5-semialdehyde + an L-alpha-amino acid.
Identifier: GO:0004587
Synonyms: ornithine aminotransferase activity; ornithine-oxo-acid aminotransferase activity
Parent terms: is a transaminase activity
